# GO0030122 ap 2 adaptor complex

Organism: Mus musculus
Source: miEAA, miRWalk GO mature

microRNAs (8):
- mmu-miR-17-5p
- mmu-miR-223-3p
- mmu-miR-24-3p
- mmu-miR-26a-5p
- mmu-miR-324-3p
- mmu-miR-758-3p
- mmu-miR-7b-5p
- mmu-miR-9-5p
